ZNF547 (zinc finger protein 547)
Homo sapiens, TFLink, small- and large-scale evidence

Targets (286):
MED24, GRB2, CLDN23, MRPL3, GGPS1, SSX2IP, NOXA1, DSTYK, GBA1, CCDC126, HDAC2, SNUPN, PLA2G15, USP6NL, MRPL44, TRIM15, EIF3J, FAM149A, MC3R, TATDN3, PRKAR1A, VTA1, FBN1, RBM19, PIK3IP1,
TBC1D20, ZNF277, TBX18, SMIM10L2A, NMT2, STIL, GTPBP2, LANCL1, HINT1, ING1, ESAM, USP40, RELT, BOLA1, ALG10B, LRRC17, MTRF1, PDE6D, PLCE1, SLC30A1, CTSD, CSTB, RABGGTA, MRPL21, SAP30,
JPH1, PLCH1, CPS1, POLE4, NOL6, TMEM248, KCTD9, CLNS1A, HIBCH, STARD4, DCBLD2, NEDD4L, IRS1, ZNF749, EP300, ZNF527, TMEM130, MAP7D2, LZTS2, CBX4, RPS7, NUF2, TRAF3IP2, UBE2E3, ANKRD28,
MPP1, IFT172, PA2G4, COPS7B, BAHCC1, PCDH17, SP3, TARS1, RBFOX2, SMIM10L2B, CHST11, CEBPG, SLC12A8, NEDD9, ADRA1D, PRMT2IP, SPATA20, B3GALT4, IFI35, H4C1, ANO8, SDC4, SEPTIN9, DALRD3, ZNF879,
HSPA14, CTNNBL1, N4BP2L2, BAZ2A, MAF1, DDX18, ACBD5, PCDHGA6, CEBPA, NFE2L2, CREB5, OTULIN, S100A2, ZSCAN31, EXD3, NSL1, SLC38A4, INTS5, MTR, WDR11, KRT40, MSL2, DRG2, RNF38, LMNA,
GNG4, SOX21, KDM4B, GRPEL1, EXOSC2, ZNF233, RBBP5, SELENOV, NEDD4, MYO10, DOC2A, LYRM7, SHARPIN, OAT, IFT46, TRA2B, VPS13B, TVP23B, NOL4, PCSK2, VMP1, AHNAK2, RNF14, KLF6, RAD52,
ANXA2R, PCF11, CDC37, FOXB2, TSPAN10, LAMTOR2, C19orf47, ENO3, TLE6, MAN2C1, ONECUT1, MARCHF9, TTC1, ANK2, ZMPSTE24, PACSIN2, VAMP8, PNMA6E, TNFRSF10B, KDM1A, WWC2, SPRTN, ESRRA, NTSR1, GNAL,
ZNF140, TSHZ2, MIPOL1, DNPH1, DIS3L, NDUFAF3, GSTO1, SEMA6D, CCL2, CDCA2, MRPS31, SRSF1, SGK1, CXXC1, DLEU1, ZFP14, IFT56, CDK4, RAB40B, DPY19L3, ZNF18, MTMR12, PTGER2, COG3, ZNF35,
GMNN, POP4, WDFY1, ZNF850, THRA, STK17A, LAMP1, CDK20, TPT1, SF3A3, USP54, SLC13A4, ARID4B, RAMP1, MAP1S, INTS7, CHN2, CDNF, ZNF134, FES, SMG7, SPEG, MORF4L2, SETD5, USP30,
ZNF222, RCAN2, SOD2, PRRG1, CYREN, NECTIN3, USPL1, MARCHF6, HMGB1, PATZ1, QSER1, RHOA, HOXC10, TENT4A, PDGFRB, TOR1AIP1, ZBTB35, SENP6, TEF, FRA10AC1, MDP1, ZNF599, ARMC3, CASKIN2, RND1,
RPL37, FOSL2, ANKRD10, IGHMBP2, ZNF224, SHISA3, GFI1, TMCC2, COQ2, NPLOC4, IL34, MNT, PHLDB1, TCTA, DTL, PGBD5, MTO1, SSBP2, LIFR, COXFA4L3, TSSK3, BAIAP2, HTR5A, RGS5, SMIM5,
B4GALT7, STX12, UBQLN4, ATP1A3, SLC17A3, GTPBP3, ZBTB38, CLN8, WTAP, RFX4, ZNF609
